# Negative Regulation of Cell Cycle (GO:0045786)

Organism: Homo sapiens
Source: Enrichr library GO Biological Process 2026
Set type: genes annotated to a Gene Ontology biological process
Resource: http://www.geneontology.org/

Genes (76):
ALOX15B, ANGEL2, APC, BARD1, BMP2, BMP4, BMP7, BRCA1, BRINP1, BRINP2, BRINP3, BTG3, CDK5RAP1, CDK6, CDKN1B, CDKN1C, CDKN2A, CDT1, CREB3, DSP, DUSP1, ETS1, FBXO43, FOXC1, GAS1,
GATA3, GMNN, GPER1, HECA, HOXC9, HOXD10, HPGD, HTRA2, IL10, INCA1, INHA, IPO5, IPO7, LATS1, LATS2, LILRB1, MAD2L1, MEN1, NHERF1, NLRP2B, NPPC, NR4A1, NUDT6, NUPR1, NUPR2,
PML, PPP1R13B, PTPN3, PTPRK, RB1, RHOB, RNF167, RPS6KA2, RRP8, RUNX3, SCRIB, SIPA1, SIRT1, SUV39H1, TAF6, TENT5B, TFAP4, TGFB1, THAP5, TP53BP2, TP53I13, TRIM35, TSC22D2, TSPYL2, ZBTB17,
ZNRF4
